Organism: Schizosaccharomyces pombe
Source: PomBase single-locus phenotype annotations

Genes whose perturbation gives this phenotype (4):
- alp14 (microtubule polymerase alp14): alp14deltaTOG (partial_amino_acid_deletion, Not assayed or wild type, microscopy) PMID:24790093
- alp7 (kinetochore-associated protein Alp7): mia1delta151-300 (partial_amino_acid_deletion, Not assayed or wild type, microscopy) PMID:19879140; alp7delta (deletion, microscopy) PMID:16481403
- ase1 (antiparallel microtubule cross-linking factor Ase1): ase1delta (deletion, microscopy) PMID:15689489
- rsp1 (random septum position protein, DNAJ domain protein Rsp1): rsp1delta (deletion, microscopy) PMID:30427751

Further genes annotated to more specific terms (50):
- utp502 (ribonucleoprotein complex protein Utp502)
- png1 (chromatin modification-related protein)
- nop52 (Nop52 family nucleolar protein)
- pep3 (ubiquitin-protein ligase E3)
- kap111 (karyopherin Kap111)
- sin1 (MAP kinase-interacting protein Sin1)
- med20 (mediator complex subunit Med20)
- wat1 (TOR complex subunit Wat1)
- pfd3 (prefoldin subunit Pfd3)
- fzo1 (dynamin-like GTPase fzo1)
- ppc89 (protein Ppc89)
- apl4 (AP-1 complex subunit gamma)
- mto1 (gamma tubulin complex linker Mto1)
- SPOM_SPBC17A3.05C (J domain-containing protein)
- sbh1 (translocon beta subunit Sbh1)
- vps71 (Swr1 complex histone chaperone module subunit Vps71)
- for3 (formin For3)
- alg6 (glucosyltransferase Alg6)
- mas5 (DNAJ domain-containing protein Mas5)
- mga2 (IPT/TIG ankyrin repeat-containing transcription regulator)
- amo1 (nuclear rim protein Amo1)
- nak1 (PAK-like kinase Nak1)
- gtb1 (gamma-tubulin)
- meu29 (protein meu29)
- rxt2 (Clr6 and Rpd3L histone deacetylase complex subunit Rxt2)
- cdt2 (WD repeat protein Cdt2)
- tip1 (CLIP170 family protein Tip1)
- bst1 (GPI inositol deacylase)
- cph1 (Clr6 histone deacetylase-associated PHD protein-1 Cph1)
- rpl3001 (60S ribosomal protein eL30)
- iec1 (Ino80 complex subunit Iec1)
- orb6 (serine/threonine protein kinase Orb6)
- mal3 (microtubule-binding protein Mal3)
- cph2 (Clr6 histone deacetylase-associated PHD protein-2 Cph2)
- med18 (mediator complex subunit Med18)
- mto2 (gamma tubulin complex linker Mto2)
- alp21 (tubulin-specific chaperone cofactor E)
- ypa1 (type 2A protein phosphatase regulator)
- sal3 (karyopherin/importin beta family nuclear import signal receptor Sal3)
- vps16 (HOPS complex subunit Vps16)
- swd1 (Set1C complex subunit Swd1)
- pmo25 (mo25 family protein Pmo25)
- mor2 (morphogenesis protein Mor2)
- erd1 (EXS domain-containing protein)
- pfd1 (prefoldin subunit 1)
- ubr1 (N-end-recognizing protein, UBR ubiquitin-protein ligase E3 Ubr1)
- rpl3202 (60S ribosomal protein eL32)
- yaf9 (NuA4 and Swr1 complex YEATS family subunit Yaf9)
- swr1 (Swr1 complex histone chaperone module subunit, SNF2 family ATP-dependent chromatin remodeller Swr1)
- mzt1 (putative mitotic spindle organizing protein Mzt1)

Phenotype: abnormal microtubule bundle
A physical cellular phenotype in which the amount, distribution, or morphology of microtubule bundles is abnormal.
Identifier: FYPO:0005558
Synonyms: abnormal microtubule bundle physical object quality; abnormal MT bundle
Parent terms: is a abnormal microtubule cytoskeleton
Child terms with annotated genes: single microtubule bundle during mitotic interphase (13); microtubule bundles present in increased numbers (29); microtubule bundles present in decreased numbers (13); abnormal microtubule bundle during G0 to G1 transition (1); microtubule bundles present in decreased numbers during mitotic interphase (4); short microtubule bundle (3); decreased number of elongated microtubule bundles curved around cell end (2); increased number of microtubules per bundle during mitotic interphase (1); Increased microtubule overlap length in bundles during mitotic interphase: (1); microtubule bundles detached from the nuclear envelope (1)
